Set: hsa-miR-200b
Species: Homo sapiens
Database: Harmonizome dataset TargetScan Predicted Nonconserved microRNA Targets
Link: http://www.targetscan.org/cgi-bin/targetscan/vert_70/targetscan.cgi?mirg=hsa-miR-200b
Set type: microRNA
Association: target gene-microRNA associations predicted using nonconserved miRNA seed sequences
Measurement: association by computational motif search

Genes (354):
RO60, FUNDC1, FASTKD3, SLC25A27, EXOSC3, SCN8A, PPHLN1, PABIR3, IGSF10, TIFA, KCNMB1, FAM227B, CYP11B1, DLC1, RAB33B, PICALM, ITGA1, GLRX3, WNT16, KYNU, ERICH4, MCFD2, MFAP5, NRXN1, ZNF326,
SNRPB2, PROK2, PMM1, SLC35B4, PCDH7, GATA6, TBX22, ARMCX5-GPRASP2, IPO7, COG6, PATE4, NOL12, PRKN, WIF1, GPRASP2, GSTA4, TMA16, TM4SF18, FSIP1, LRRC40, NLRP11, DNAI7, STK4, CEBPD, SLC15A2,
SLFN12, KLK7, PTHLH, SLC30A7, NOC3L, ANKRD6, UFSP2, WWP2, SMYD2, ST3GAL5, BCDIN3D, PPWD1, EXOG, SLIT1, KDSR, RBFOX1, NPM1, UBAC2, PTPN22, NPHP1, KHDRBS1, MREG, PENK, GABPB1, WDR20,
ELL2, UTP25, QRSL1, SANBR, SPTLC3, UBXN8, FAM227A, AMACR, ING5, GTPBP10, MAGEC2, ESM1, PSAT1, KIF14, TFIP11, LATS1, RNF2, BPY2, GOT1, PRPF38A, EFCAB13, NSD2, ZNF181, BPY2C, BPY2B,
HECTD2, CALN1, ZNF568, DLGAP2, MPDZ, CNTD1, TRIML1, TEKT5, USP18, ENO4, MTMR6, TRIM9, TAF9B, DNAJB6, SUPT20H, CADM2, ERI2, SPIDR, FOXR2, RNGTT, MAP3K8, HNRNPH3, GNB4, EGLN3, SYT10,
GIN1, TERF1, CHRM2, SHCBP1, SORCS3, SUSD5, ZNF692, NUDT19, CPED1, ZNF274, ELAVL2, BAGE, ITPRID2, PTPRZ1, MBIP, PIGX, ZNF267, CHRNA6, ETV1, LRRC34, PRRG4, SMIM11, PIK3C2G, MUCL3, BORCS7,
RPL22L1, CEP55, CRH, MTERF3, HLCS, PSMF1, CATSPERT, CA3, SHOC1, HDHD2, HMGCLL1, SLC8A3, ARID4A, GPR85, RFC3, PCDH10, LPAR5, ATP5F1B, FOXP2, DARS1, SPTBN1, CDK1, PRKD3, UTY, VPS13A,
OR51E1, F2RL2, DHX36, MLLT10, ACTC1, DNA2, TSTD3P, GPX6, GTF3C4, ERCC4, ALG2, STX16, GABRA6, SPART, CFAP47, IL24, SLC15A5, THAP5, CRYZ, ARMC2, DNMT3A, AK9, GATC, TOPORS, ANK3,
ZNF365, OTOGL, DCAF13, CLLU1, EXD2, TTF1, DPH6, TSTD2, OTULIN, SACM1L, CNOT6L, FPGT, PDIA3, SEC23A, TBX18, ZNF304, CD96, C22orf39, ANKFY1, CHMP1B, FAM161A, DNAJB9, C14orf39, C15orf40, FAM218A,
CALCR, ATF3, SHPRH, CXCL9, AMER2, TRAT1, XRN2, ZEB1, LOX, EID1, MARCKS, ZNF80, TIMM21, ENTPD5, PI4K2A, WIPF3, HAL, TMEM26, SUB1, KLF10, ARHGAP6, MAP4K5, KCTD2, COX11, DDX55,
RBMXL2, TEX15, NR2C1, MRE11, OTUD6B, POLR1B, TREML4, CFAP210, IGSF11, TUBB2A, EIF4E3, LEPR, EHD1, TAF5L, ZNF548, MRPS35, SYNC, CHM, ANAPC13, FADS1, HPF1, MTMR10, DIDO1, PLPP6, LIMK2,
ABCD2, CAST, PCDH11Y, WNT5A, TRHDE, DDX60, STAC, KLHL31, KDM4D, SRI, VPS41, COMMD6, SH2D1B, GOLGA6L10, MGAT4A, SGPP1, SUGT1, INSM2, SMPX, ARHGEF10, C15orf61, TTC19, LYRM2, SLC35D1, FAM3B,
TNFSF8, GART, PHACTR2, TBC1D15, SBSPON, TRIM2, PCDH11X, MORC3, RWDD2A, IGSF1, AP1AR, TAP2, NAP1L2, GXYLT1, MPP4, RDX, DENND6A, CDKN2B, RBBP9, NAA16, SPICE1, CNN3, SLC25A24, MIMS1, TTF2,
GNB5, ZNF536, ENOPH1, ADH1B, CUTC, NCOA3, YPEL1, RSRC2, PCSK6, BLZF1, NME9, RELL1, LCORL, NLGN4X, TMEM147, ENSA, CCSAP, APOO, TMEM232, ERICH3, ALDH1A3, EPM2AIP1, CDK13, RPGR, PI4K2B,
MCM10, CCDC144A, SLC39A8, CHAC2
